# negative regulation of SNARE complex assembly

Organism: Mus musculus
Source: Gene Ontology annotations
Aspect: biological process
Evidence codes: IEA electronic annotation; IMP mutant phenotype; ISO sequence orthology

Any process that decreases the frequency, rate or extent of assembly of the SNARE complex. The SNARE complex is a protein complex involved in membrane fusion; a stable ternary complex consisting of a four-helix bundle, usually formed from one R-SNARE and three Q-SNAREs with an ionic layer sandwiched between hydrophobic layers.

Genes annotated directly (3):
- Trim9 (tripartite motif-containing 9): involved in, ISO
- Ankrd27 (ankyrin repeat domain 27): involved in, IEA; ISO
- Prrt2 (proline-rich transmembrane protein 2): involved in, IMP PMID:29056747

Identifier: GO:0035544
Parent terms: is a negative regulation of protein-containing complex assembly; is a negative regulation of vesicle fusion; is a regulation of SNARE complex assembly
Regulates: negatively regulates SNARE complex assembly
